Organism: Danio rerio
Source: Gene Ontology annotations
Aspect: cellular component
Evidence codes: IEA electronic annotation; ISS sequence or structural similarity

Genes annotated directly (1):
- ada (adenosine deaminase): located in, ISS; IEA

Further genes annotated to more specific terms (1):
- penka (proenkephalin a)

GO term: cytoplasmic vesicle lumen
The volume enclosed by a cytoplasmic vesicle.
Identifier: GO:0060205
Parent terms: is a vesicle lumen; is a intracellular organelle lumen; part of cytoplasmic vesicle
Child terms with annotated genes: secretory granule lumen (1)
